Organism: Homo sapiens
Source: Enrichr library BioPlex 2017
Set type: proteins that physically interact with the named protein or belong to its complex
Resource: http://bioplex.hms.harvard.edu/

Genes (40):
ARMC8, C12orf75, CDH5, CORO6, DPPA4, EEPD1, EFNB2, EFR3A, EFR3B, ERICH5, GAP43, GID4, GID8, GNAQ, HAVCR2, HRAS, IKZF5, LTBR, MAEA, MAGEA4, MKLN1, NCAPH2, P3H1, P4HA2, P4HA3,
PAG1, PPIAL4G, PRMT2, RANBP10, RIC8B, RMND5A, SKAP1, SPINT2, STEAP3, THBS3, VSIG4, WDR26, ZMYND19, ZNF703, ZNRD2

Gene list: TIGD5
